Transcription factor: NR1H3 (nuclear receptor subfamily 1 group H member 3)
Species: Homo sapiens
Database: ChEA3 tissue library, prostate
Content: genes co-expressed with the factor in samples of this tissue

Co-expressed genes (300):
FAM78A, RNASEH2C, MSRB2, DNAJB12, MGMT, UQCC3, SLC15A3, INSC, ROM1, ANKRD16, LIPT2, COMMD9, MRPS11, NDUFA3, SFXN4, BLOC1S1, FGFBP3, CATSPERH, CTSW, FBXL15, NENF, TIMM8B, TMEM86A, MED19, MEA1,
FGF22, POLR2L, ZNF771, SMDT1, POLD4, ALKBH7, COPS6, NPRL2, RPL36, DNAJC1, RPL35A, ALKBH4, RBMX2, DNAJC30, MOCS1, OR7E14P, DMAC1, GFER, RPL13A, CTC-454I21.3, CD248, NTMT1, JMJD8, SUPT4H1, TRAPPC2L,
FAM86C2P, MIEN1, MARCHF9, CISD3, RAD9A, FRAT1, B3GALT4, TM7SF2, FKBP2, SIL1, BAMBI, IGFLR1, FIBP, STK16, METRN, MRPL48, C1orf35, USE1, ZC2HC1C, TRAPPC5, FERMT3, C19orf12, ELOB, RPL12P27, OAZ1,
ODAPH, RPP38, SPACA9, DHRS7B, CSTL1, HNRNPA1P3, SMARCD3, ZNRD2, CHID1, LIN7B, TMEM223, ANAPC7, MMAB, TMEM11, CTSH, FOXP3, COG7, DNASE2, KCNK7, MS4A4A, EPN3, NDN, TBCAP2, JMJD4, MPV17L2,
KRTAP9-6, CCDC62, PSMC3, TMEM80, AC108448.2, SIGIRR, RPL38, CD72, AP4M1, SLC39A4, TMEM273, GSTZ1, RPS11P6, CHCHD5, SELENOH, RPL5P12, MRPL34, RP11-804M7.1, APLNR, SURF2, ZNHIT1, GCDH, LSP1, ECE2, ZG16,
PTRH1, HOXC9, CTU1, STOML1, HDDC3, CCDC34, PPP1R7, SNRNP35, TIMM13, TAF10, RP11-259G18.1, SLC46A1, MYL10, KBTBD4, CCDC107, RABEPK, YIPF2, CCDC3, FAHD1, NR1I3, DEGS2, GALNT9, ZNF688, NSA2, PPCDC,
DGAT1, PEX16, RPL21P122, PECR, NDUFS6, AL354828.1, TIMM50, ZNF90P3, CRLF2, RP1-296G17.3, TMEM140, UBE2D4, FAM229B, DALRD3, TCERG1L, MS4A14, RP11-354K4.1, CIB1, FUZ, CWF19L2, PPP1R27, FDX2, PHKG2, MTND4P30, TIMM22,
NPB, PYCR3, PTPRCAP, NSUN5, SLC5A2, TAF3, RAB13, NDUFA6, RPS26, NR2C2AP, SNRNP48, OR6R2P, RMND5B, BNIP3P1, VPS51, COA8, MPI, NSUN5P2, POLR3K, LRTOMT, NKPD1, CIAO3, BORCS7, MESD, RPL13AP3,
SIRT3, HLA-DMA, RP11-90O23.1, CTC-260F20.3, NELFE, PPP1R14D, DNAJC17, FOXH1, PELI3, GBA1LP, TTC36, AC111200.2, RPL5P24, CCL15, RPL13, EEF1AKMT1, RPF2, SUN3, HDHD3, MRPL57, HLA-DQB2, SHC1P2, RP11-34P1.1, RP11-36C20.1, UBA52,
SLA2, PTGDR2, BRICD5, ACP2, C16orf89, ZNF428, PHKG1, NAIF1, CREB3, MGC2752, YWHAEP1, DGCR6, SLC49A3, WDR83, SRPK2P1, ARRB1, UPF3AP3, HLA-DPB1, CH25H, DHPS, P2RX3, GP1BB, RP11-542C16.2, GAL3ST3, MTCO1P25,
CHIAP2, HMGB1P5, VEGFB, GINS2, GGTA2P, AC009967.3, PLTP, ST13P2, RPL23AP57, RP11-691N7.6, THAP7, RP11-23E10.4, CALHM2, DNLZ, TYW2, IGDCC3, MIXL1, PDRG1, DBIL5P, SLC12A3, AC008686.1, ATP5MG, RP11-692M12.5, SYNGR2, SUGP1,
PFDN6, RP11-130L8.3, DCXR, RP11-315D16.2, PRMT7, FRG1FP, WDR45, MAPK3, ITGAD, RP11-91P24.1, RPL12P12, BCDIN3D, TRPM2, RPL13AP6, PSMD10P2, BEX5, CTC-484M2.1, IFT22, KLHL35, RP11-734E19.1, SPOUT1, RPL5P9, B3GNT4, NPM1P4, ITFG2
